Set: abnormal vertebral body development
Species: Mus musculus (genes given as human orthologs)
Database: Harmonizome dataset MPO Gene-Phenotype Associations
Description: anomalous formation of the main portion of the vertebra anterior to the vertebral canal, and distinct from the vertebral arch (Mammalian Phenotype Ontology, MP_0005227)
Link: http://www.informatics.jax.org/searches/Phat.cgi?id=MP:0005227
Set type: phenotype
Association: gene-phenotype associations from phenotyping studies of knockout mice
Measurement: association by various assays depending on phenotype

Genes (7):
BMPER, CLEC3B, HES7, LFNG, MYCN, NKX3-2, TBX6
